# negative regulation of fibroblast proliferation (GO:0048147)

Organism: Homo sapiens
Source: miEAA, GO Annotations indirect mature

microRNAs (627):
hsa-miR-140-3p, hsa-miR-7160-5p, hsa-miR-6769a-5p, hsa-miR-197-3p, hsa-miR-6769b-3p, hsa-miR-363-5p, hsa-miR-15a-5p, hsa-miR-3609, hsa-miR-1301-5p, hsa-miR-661, hsa-miR-4531, hsa-miR-1249-5p, hsa-miR-4480, hsa-miR-125b-1-3p, hsa-miR-196b-5p, hsa-miR-34a-3p, hsa-miR-30e-5p, hsa-miR-1827, hsa-miR-148a-5p, hsa-miR-4752, hsa-miR-5691, hsa-miR-151a-5p, hsa-miR-3150a-3p, hsa-miR-133a-3p, hsa-miR-221-3p,
hsa-miR-505-5p, hsa-miR-373-5p, hsa-miR-4667-5p, hsa-miR-4747-5p, hsa-miR-1233-5p, hsa-miR-155-5p, hsa-miR-545-5p, hsa-miR-943, hsa-miR-135b-5p, hsa-miR-4668-5p, hsa-miR-124-5p, hsa-miR-548c-3p, hsa-miR-4483, hsa-miR-19b-2-5p, hsa-miR-4701-5p, hsa-miR-769-5p, hsa-miR-8085, hsa-miR-4701-3p, hsa-miR-27a-5p, hsa-miR-25-3p, hsa-miR-1587, hsa-miR-34c-5p, hsa-miR-93-5p, hsa-miR-588, hsa-miR-7153-5p,
hsa-miR-4684-3p, hsa-miR-542-3p, hsa-miR-6722-3p, hsa-miR-20a-5p, hsa-miR-27b-3p, hsa-miR-4276, hsa-miR-27a-3p, hsa-miR-7-5p, hsa-miR-5700, hsa-miR-656-3p, hsa-miR-4489, hsa-miR-6512-3p, hsa-miR-326, hsa-miR-3132, hsa-miR-126-5p, hsa-miR-762, hsa-miR-3175, hsa-miR-33a-5p, hsa-miR-4722-5p, hsa-miR-6720-5p, hsa-miR-6511a-5p, hsa-miR-19a-3p, hsa-miR-660-3p, hsa-miR-650, hsa-miR-4282,
hsa-miR-30a-3p, hsa-miR-5186, hsa-miR-34b-3p, hsa-miR-4650-5p, hsa-miR-3148, hsa-miR-3672, hsa-miR-5189-5p, hsa-miR-939-5p, hsa-miR-328-3p, hsa-miR-4762-5p, hsa-miR-330-3p, hsa-miR-491-5p, hsa-miR-5197-5p, hsa-miR-586, hsa-miR-23b-5p, hsa-miR-5586-3p, hsa-miR-5692a, hsa-miR-371a-3p, hsa-miR-4762-3p, hsa-miR-4293, hsa-miR-3147, hsa-miR-4318, hsa-miR-4675, hsa-miR-5196-5p, hsa-miR-3678-3p,
hsa-miR-32-5p, hsa-miR-487b-3p, hsa-miR-3180, hsa-miR-590-3p, hsa-miR-6842-3p, hsa-miR-372-5p, hsa-miR-6805-3p, hsa-miR-3165, hsa-miR-665, hsa-let-7a-5p, hsa-miR-3689d, hsa-miR-125b-5p, hsa-miR-217-5p, hsa-miR-6072, hsa-miR-324-3p, hsa-miR-4434, hsa-miR-4795-5p, hsa-miR-3196, hsa-miR-6872-5p, hsa-miR-8060, hsa-miR-552-3p, hsa-miR-513c-3p, hsa-miR-92b-3p, hsa-miR-320a-3p, hsa-miR-6742-3p,
hsa-miR-638, hsa-miR-8089, hsa-miR-6797-3p, hsa-miR-4676-3p, hsa-miR-455-3p, hsa-miR-7977, hsa-miR-148a-3p, hsa-miR-342-5p, hsa-miR-4763-3p, hsa-miR-1272, hsa-miR-8071, hsa-miR-4708-3p, hsa-miR-6791-5p, hsa-miR-181b-3p, hsa-miR-767-5p, hsa-miR-16-5p, hsa-miR-4524b-5p, hsa-miR-4680-3p, hsa-miR-373-3p, hsa-miR-3122, hsa-miR-4786-5p, hsa-miR-6505-5p, hsa-miR-6835-5p, hsa-miR-363-3p, hsa-miR-3914,
hsa-miR-29b-3p, hsa-miR-4260, hsa-miR-132-3p, hsa-miR-557, hsa-miR-130a-3p, hsa-miR-494-3p, hsa-miR-6852-5p, hsa-miR-5787, hsa-miR-4311, hsa-miR-155-3p, hsa-miR-1205, hsa-miR-940, hsa-miR-548n, hsa-miR-4255, hsa-miR-206, hsa-miR-218-2-3p, hsa-miR-4682, hsa-miR-193b-3p, hsa-miR-99a-5p, hsa-miR-4725-3p, hsa-miR-4432, hsa-miR-195-3p, hsa-miR-6086, hsa-miR-6838-5p, hsa-miR-6781-5p,
hsa-miR-1247-3p, hsa-miR-6797-5p, hsa-miR-369-3p, hsa-miR-6732-5p, hsa-miR-655-5p, hsa-miR-4426, hsa-miR-6752-5p, hsa-miR-4741, hsa-miR-4693-3p, hsa-miR-4533, hsa-miR-941, hsa-miR-6847-3p, hsa-miR-599, hsa-miR-1293, hsa-miR-8065, hsa-miR-5579-5p, hsa-miR-4797-5p, hsa-miR-4462, hsa-miR-4498, hsa-miR-4322, hsa-miR-106a-5p, hsa-miR-6893-5p, hsa-miR-3151-5p, hsa-miR-150-5p, hsa-miR-6760-3p,
hsa-miR-144-3p, hsa-miR-196a-5p, hsa-miR-374c-5p, hsa-miR-4296, hsa-miR-1825, hsa-miR-377-3p, hsa-miR-185-5p, hsa-miR-634, hsa-miR-2467-3p, hsa-let-7g-5p, hsa-miR-548ay-3p, hsa-miR-125a-5p, hsa-miR-323a-3p, hsa-miR-5193, hsa-miR-6807-3p, hsa-miR-4662b, hsa-miR-4292, hsa-miR-6849-3p, hsa-miR-6127, hsa-miR-29a-3p, hsa-miR-92a-1-5p, hsa-miR-615-3p, hsa-miR-3620-5p, hsa-miR-429, hsa-miR-503-5p,
hsa-miR-6133, hsa-miR-223-3p, hsa-miR-1972, hsa-miR-24-3p, hsa-miR-3190-5p, hsa-let-7d-5p, hsa-miR-548ae-3p, hsa-miR-6751-5p, hsa-miR-548au-3p, hsa-miR-6842-5p, hsa-miR-106a-3p, hsa-miR-7110-5p, hsa-miR-20b-5p, hsa-miR-125a-3p, hsa-miR-8074, hsa-miR-5590-3p, hsa-miR-4733-5p, hsa-miR-7112-5p, hsa-miR-3119, hsa-miR-513a-3p, hsa-miR-766-3p, hsa-miR-184, hsa-miR-4723-3p, hsa-miR-10b-5p, hsa-miR-3680-3p,
hsa-miR-548z, hsa-miR-663a, hsa-miR-2682-5p, hsa-miR-4430, hsa-miR-1304-5p, hsa-miR-548m, hsa-miR-4699-3p, hsa-miR-194-3p, hsa-miR-127-3p, hsa-let-7f-5p, hsa-miR-382-5p, hsa-miR-1229-5p, hsa-miR-3652, hsa-miR-6763-5p, hsa-miR-98-5p, hsa-miR-30b-5p, hsa-miR-1294, hsa-miR-4635, hsa-miR-6778-5p, hsa-miR-657, hsa-miR-6883-5p, hsa-miR-3194-3p, hsa-miR-524-3p, hsa-miR-449b-5p, hsa-miR-5587-3p,
hsa-miR-548x-3p, hsa-miR-548ah-3p, hsa-miR-3186-3p, hsa-miR-128-2-5p, hsa-miR-6884-5p, hsa-miR-548h-3p, hsa-miR-561-3p, hsa-miR-6771-5p, hsa-miR-340-5p, hsa-miR-6818-3p, hsa-miR-92a-2-5p, hsa-miR-6129, hsa-miR-6847-5p, hsa-miR-6748-5p, hsa-miR-4265, hsa-miR-4800-5p, hsa-miR-3183, hsa-miR-26a-5p, hsa-miR-421, hsa-let-7c-5p, hsa-miR-181b-2-3p, hsa-miR-6756-5p, hsa-miR-548s, hsa-miR-3136-5p, hsa-miR-6891-3p,
hsa-miR-30d-5p, hsa-miR-548j-3p, hsa-miR-335-5p, hsa-miR-21-5p, hsa-miR-4664-5p, hsa-miR-1252-5p, hsa-miR-6499-3p, hsa-miR-548d-3p, hsa-miR-433-5p, hsa-miR-146a-5p, hsa-miR-6771-3p, hsa-miR-873-3p, hsa-miR-1908-5p, hsa-miR-150-3p, hsa-miR-3065-5p, hsa-miR-3913-5p, hsa-miR-6785-5p, hsa-miR-340-3p, hsa-miR-4516, hsa-miR-5002-5p, hsa-miR-4652-5p, hsa-miR-6833-5p, hsa-miR-4435, hsa-miR-6780b-5p, hsa-miR-34b-5p,
hsa-miR-222-3p, hsa-miR-367-3p, hsa-miR-711, hsa-miR-6796-3p, hsa-miR-548am-3p, hsa-miR-548ai, hsa-miR-6810-5p, hsa-miR-3973, hsa-miR-23a-3p, hsa-miR-92a-3p, hsa-miR-28-3p, hsa-miR-4420, hsa-miR-1260b, hsa-miR-7155-5p, hsa-miR-153-3p, hsa-miR-135a-5p, hsa-miR-651-3p, hsa-miR-513c-5p, hsa-miR-338-3p, hsa-miR-377-5p, hsa-miR-4505, hsa-miR-5187-3p, hsa-miR-548ah-5p, hsa-miR-1207-5p, hsa-miR-759,
hsa-miR-4659b-3p, hsa-miR-7150, hsa-miR-6853-5p, hsa-miR-605-5p, hsa-miR-6827-3p, hsa-miR-30a-5p, hsa-miR-5196-3p, hsa-miR-548aq-3p, hsa-miR-6770-5p, hsa-miR-195-5p, hsa-miR-6878-5p, hsa-miR-582-3p, hsa-miR-4691-3p, hsa-miR-5001-5p, hsa-miR-124-3p, hsa-miR-149-3p, hsa-miR-26a-1-3p, hsa-miR-6514-3p, hsa-miR-5688, hsa-miR-133b, hsa-miR-6513-5p, hsa-miR-3675-3p, hsa-miR-4277, hsa-miR-375-3p, hsa-miR-548bb-3p,
hsa-miR-3191-3p, hsa-miR-6816-5p, hsa-miR-608, hsa-miR-4767, hsa-miR-637, hsa-miR-1-3p, hsa-miR-4427, hsa-miR-6882-5p, hsa-miR-21-3p, hsa-miR-3978, hsa-miR-378a-3p, hsa-miR-495-3p, hsa-miR-504-5p, hsa-miR-4511, hsa-miR-495-5p, hsa-miR-520g-3p, hsa-miR-512-5p, hsa-miR-548l, hsa-miR-6134, hsa-miR-520h, hsa-miR-1226-3p, hsa-miR-4286, hsa-miR-1227-5p, hsa-miR-612, hsa-miR-484,
hsa-miR-4677-3p, hsa-miR-106b-5p, hsa-miR-3529-3p, hsa-miR-497-5p, hsa-miR-6836-5p, hsa-miR-6516-5p, hsa-miR-454-3p, hsa-miR-551b-5p, hsa-miR-214-3p, hsa-miR-6793-5p, hsa-miR-450a-1-3p, hsa-miR-320b, hsa-miR-655-3p, hsa-miR-3612, hsa-miR-4537, hsa-miR-4421, hsa-miR-185-3p, hsa-miR-4656, hsa-miR-6875-3p, hsa-miR-6731-5p, hsa-miR-4768-3p, hsa-miR-4684-5p, hsa-miR-6825-5p, hsa-miR-7151-3p, hsa-miR-6502-5p,
hsa-miR-6803-5p, hsa-miR-564, hsa-miR-145-5p, hsa-miR-758-5p, hsa-miR-129-2-3p, hsa-miR-16-2-3p, hsa-miR-4425, hsa-miR-936, hsa-miR-19b-1-5p, hsa-miR-6787-5p, hsa-miR-892c-3p, hsa-miR-25-5p, hsa-miR-449a, hsa-miR-7158-3p, hsa-miR-1910-3p, hsa-miR-128-3p, hsa-miR-361-3p, hsa-miR-6130, hsa-miR-374b-3p, hsa-miR-3613-3p, hsa-miR-212-3p, hsa-miR-507, hsa-miR-1296-3p, hsa-miR-142-5p, hsa-miR-451a,
hsa-miR-370-3p, hsa-miR-302a-5p, hsa-miR-6132, hsa-miR-500a-3p, hsa-miR-548ao-3p, hsa-miR-519d-3p, hsa-miR-4659a-3p, hsa-miR-5702, hsa-miR-6864-3p, hsa-miR-1285-3p, hsa-miR-3187-3p, hsa-miR-4284, hsa-miR-548ac, hsa-miR-4510, hsa-miR-4316, hsa-miR-3138, hsa-let-7e-5p, hsa-miR-3180-3p, hsa-miR-28-5p, hsa-miR-558, hsa-miR-148b-3p, hsa-miR-3929, hsa-miR-424-5p, hsa-miR-5100, hsa-miR-6860,
hsa-miR-186-5p, hsa-miR-4306, hsa-miR-887-5p, hsa-miR-525-3p, hsa-miR-196a-3p, hsa-miR-2110, hsa-miR-4524a-5p, hsa-miR-374a-5p, hsa-miR-6776-5p, hsa-miR-101-3p, hsa-miR-1245b-3p, hsa-miR-516a-5p, hsa-miR-4651, hsa-miR-143-5p, hsa-miR-30c-5p, hsa-miR-6814-3p, hsa-miR-30d-3p, hsa-miR-4671-5p, hsa-miR-4700-5p, hsa-miR-324-5p, hsa-miR-197-5p, hsa-miR-423-5p, hsa-miR-548at-3p, hsa-miR-4736, hsa-miR-518c-3p,
hsa-miR-622, hsa-miR-371a-5p, hsa-miR-3926, hsa-miR-1228-3p, hsa-miR-30e-3p, hsa-miR-3144-5p, hsa-miR-513b-3p, hsa-miR-4257, hsa-miR-188-3p, hsa-miR-4259, hsa-miR-10a-5p, hsa-miR-18a-3p, hsa-miR-3606-3p, hsa-miR-4496, hsa-miR-744-5p, hsa-miR-5002-3p, hsa-miR-9500, hsa-miR-1225-3p, hsa-miR-107, hsa-miR-937-5p, hsa-miR-6880-5p, hsa-miR-493-3p, hsa-miR-6126, hsa-miR-6760-5p, hsa-miR-4644,
hsa-miR-548ba, hsa-miR-300, hsa-miR-6766-5p, hsa-miR-6864-5p, hsa-miR-3919, hsa-miR-3159, hsa-miR-3133, hsa-miR-6749-3p, hsa-miR-100-5p, hsa-miR-4649-3p, hsa-miR-1248, hsa-miR-939-3p, hsa-miR-6741-5p, hsa-miR-33b-5p, hsa-miR-6808-5p, hsa-miR-548aj-3p, hsa-miR-3942-3p, hsa-miR-128-1-5p, hsa-miR-6076, hsa-miR-4647, hsa-miR-298, hsa-miR-26b-5p, hsa-miR-4289, hsa-miR-514a-5p, hsa-miR-4790-3p,
hsa-miR-627-3p, hsa-miR-6811-3p, hsa-miR-6829-5p, hsa-miR-6745, hsa-miR-452-5p, hsa-miR-6851-5p, hsa-miR-6769b-5p, hsa-miR-6765-5p, hsa-miR-514b-5p, hsa-miR-214-5p, hsa-miR-4697-3p, hsa-miR-449c-5p, hsa-miR-1262, hsa-miR-23a-5p, hsa-miR-4467, hsa-miR-6507-3p, hsa-miR-193a-3p, hsa-miR-584-5p, hsa-miR-889-5p, hsa-miR-485-5p, hsa-miR-5003-5p, hsa-miR-203b-3p, hsa-miR-4728-5p, hsa-miR-3907, hsa-miR-152-3p,
hsa-miR-7111-3p, hsa-miR-339-5p, hsa-miR-1909-3p, hsa-miR-646, hsa-miR-4478, hsa-miR-9-5p, hsa-miR-1343-5p, hsa-miR-584-3p, hsa-miR-653-3p, hsa-miR-3670, hsa-miR-4492, hsa-miR-5703, hsa-miR-7515, hsa-miR-6895-3p, hsa-miR-23b-3p, hsa-miR-4283, hsa-miR-17-5p, hsa-miR-20a-3p, hsa-miR-593-3p, hsa-miR-3154, hsa-miR-616-5p, hsa-let-7i-5p, hsa-miR-4717-3p, hsa-miR-5693, hsa-miR-15b-5p,
hsa-miR-149-5p, hsa-miR-450b-5p, hsa-miR-5589-5p, hsa-miR-486-3p, hsa-miR-548ag, hsa-miR-6736-5p, hsa-miR-4674, hsa-miR-3187-5p, hsa-miR-18a-5p, hsa-miR-1301-3p, hsa-miR-570-5p, hsa-miR-4271, hsa-miR-5701, hsa-miR-200a-3p, hsa-miR-19b-3p, hsa-miR-1264, hsa-miR-34a-5p, hsa-miR-5699-3p, hsa-let-7b-5p, hsa-miR-371b-5p, hsa-miR-6746-5p, hsa-miR-3665, hsa-miR-146b-5p, hsa-miR-6820-5p, hsa-miR-330-5p,
hsa-miR-3157-5p, hsa-miR-4439
